Organism: Mus musculus (genes given as human orthologs)
Source: ChEA3, literature ChIP-seq library
Content: genes bound by the factor in one published ChIP-seq study

Putative targets (1540):
CDC16, VIPR1, RBMXL2, FBXO25, LEFTY2, ADCY1, TBATA, DNAJC4, STOX1, MATK, TCF7, MAFG, PADI4, RBM12B, GOT1, CCDC28B, TBC1D13, RGS19, HOXA11-AS, PDGFA, KBTBD11, IFNAR1, EHD1, TRIM62, CD300LF,
HCN2, DERL2, ANKRD9, GLRX5, FARP2, ZSWIM3, AAMP, PAG1, HS6ST3, SORD, RXYLT1, PSMC3IP, TERF2IP, PHLDB3, CROCC, FAM110D, MYO1C, RHBG, P2RX3, PPOX, FIBP, PLCG2, SHARPIN, CTTNBP2NL, THOC5,
LSM14B, GSTT4, PBX2, LCMT2, FBXO5, CNPY3, CCDC142, HOXB13, NOS1, COX6A1, TLX3, SIGMAR1, PPY, PPP1R9A, RASGRP2, PAFAH2, STAT6, SCARF1, PLCB3, CYP26C1, TXNIP, POLR2F, SNORA28, POMP, RHOH,
SND1, DPCD, NRBP2, PRSS42P, ZMYND11, MIR190B, BCCIP, RAB11FIP4, HTR6, FOXN4, PHPT1, TLX2, VTN, SPAG1, CCND2, DCLK3, SLC43A2, MLKL, GGT7, PCDHGA7, KPNA6, GSDMA, RNU11, ADGRE4P, NUTF2,
TAMALIN, YIF1A, IFT80, WTIP, SNORD12, ASCC2, SERTAD2, SLC25A45, ADAR, DDX51, COTL1, FAM107B, MCPH1, SDSL, GBA2, DPEP2, RASA2, TCOF1, SDHC, RUNX1T1, PLBD2, HPDL, DPP3, C1QB, SSH1,
MRPS10, BAMBI, KIF5A, ZFR2, DUSP18, AMZ2, CSRNP2, TLCD1, SLC75A1, PFAS, LHX5, PTPN1, GPAT2, HDHD3, NXPH1, TYW1, VAMP5, GAS2L2, ARL5C, BRMS1, CHD4, LRRC23, MYO5C, CTSF, MIEF2,
SELENOM, RAD51D, CDHR2, TCAF1, TSPAN33, DCUN1D5, GREB1L, OTUB1, MCTP2, PALM2AKAP2, PGBD1, RNF180, MACROD1, ERGIC1, HOXD3, PGAM5, MPST, RAB18, CACNA1I, ELAVL3, ADRM1, NT5C, ROBO4, LMNB2, SLC29A3,
HYAL3, CLSPN, GOLM1, RCC1L, GEM, IMPA1, NEUROD2, SPATS2, SLC12A5, BMI1, WNT9A, FAM151A, NXPH4, PVT1, MOB3C, GCK, SOCS7, LARP4B, FBXO17, AZGP1, DPYSL5, MIR22, BEST1, METRN, TCF19,
TMEM102, PCSK9, CDK15, NAXD, ZDHHC24, BNIPL, INO80C, CDC42EP1, PITRM1, MDFIC, TNFAIP6, MCOLN1, CACNA2D3, CDH16, TMEM134, OXCT1, RPGRIP1L, GPR3, GGNBP2, RHOD, IRAK2, NEK8, MED21, EIF5A, POLE3,
LRRC46, HES7, H1-0, STK40, ZNF112, GPHB5, B4GALNT3, ANGPTL4, NUBP2, GNB5, RAB3D, CDR2L, HIGD2A, MRPL12, TIA1, TRIM56, KCNN3, TRIM8, TTLL4, SNORA68, RBM24, CASD1, TNFSF13B, NNMT, LEPROTL1,
FKBP11, GPT, RMDN1, LIME1, TIMM50, ACAP1, ABCC2, NCOA3, GRB2, PLIN4, LRFN1, FLII, PHF13, TNK1, GLDN, MIR129-1, IFFO1, PTGDS, RTN4, SGCA, POLR2H, PPP1R14D, PUS10, RASL10A, RIMBP2,
HOXB6, MIR379, LRRC10, SDHAF3, NECTIN1, KLHDC10, ATXN1L, ANKRD35, SHROOM3, PGK2, TMEM184B, ETV4, CDK4, FTCD, GAL3ST3, FITM2, POU6F1, SLC9D1, RIPOR3, POLR1E, CHMP4B, CORT, ADAMTSL2, HSPB9, PGAM1,
COXFA4L2, PELI3, VPS28, PARS2, CBX7, NRXN2, FDX2, CASP6, AZIN1, LOXHD1, TATDN2, TNS2, KCNK3, LRP12, POLH, TAP1, MRPS12, CHRNG, KDM6B, CDC42BPG, ATP6V0A1, XPO1, MPND, LOXL4, STAC3,
CYB5R3, RAB5B, PIP4P2, PLEKHH3, BCL2L1, ANKRD52, SF1, NAA38, PRRT4, ARF5, FBXL18, PLS1, RTKN, SMPD2, ZNRD2, CYBRD1, PSMC4, NELFE, NFKBIZ, DNPEP, ANKRD6, CCDC136, MACROH2A2, PRDM11, IFT122,
PPP1R12C, RYBP, CINP, RNF181, ANXA9, CPM, NFKB2, CCR8, ARC, IP6K2, DHDDS, CPSF6, SNRNP48, B3GAT3, PDXDC1, ABHD14A, DCLRE1C, ATP9A, ENO3, PCDHGB1, NEK6, CDC6, SLC22A17, NMT1, ATP5F1E,
RSPO1, MRPL54, MIR182, LMNA, UGDH, MRPL43, RBM22, STAP2, SNORA7A, INPP4B, TNNI3, ZBTB34, WNT9B, EHBP1L1, STXBP2, PLCD3, CTSA, TRIM17, PROC, PRR11, KBTBD2, HOXB4, EXOG, PLIN5, HEXA,
ACTL6B, PCDHA7, ZFP36L2, TBC1D30, SSTR3, VMO1, GABRP, BEND3, ADCY3, ASXL2, GMPPB, RNF34, RTL6, TES, CERS4, OPRL1, TXN2, KAT2A, FBXW11, RPL8, CHPF, EEF1A2, C2CD2, ZMAT5, SLC38A12,
MAP4K2, SLC44A3, LAMC3, PCNA, RHBDD3, GYS2, AP4E1, COL13A1, CFD, SP6, EFEMP1, GPR142, RPS10, TIMM8B, ZCCHC9, GHRH, SNX8, NUP98, COA3, HSF2BP, CNDP2, EIF4E1B, SMO, KLHL12, DDN,
ACSF2, TSPAN9, GUCY1A2, TRPC6, MANEAL, HOXC9, ATP1A4, RNF123, RPL12, CTCFL, RASSF1, CCNF, NMT2, TXK, CELA2A, ACTR6, TTL, CERK, HSPA12B, STK10, SCN8A, WNT7B, PES1, YBX2, ANGPT4,
GNG11, ATRN, WDR48, ATF4, BCL2L10, RAB1B, GPX4, APOF, DUS3L, DDX46, MRPL22, CLVS1, SNHG11, CDK2AP2, MRPS15, LMAN1L, CLN8, ATG2A, NOS3, TNRC18, MSI1, TIMM10, FAM120B, CNR2, TEC,
HSPA8, TAF5, IGFL3, TUBA1A, CPT1A, MRPL2, ABHD13, CALB1, PLA1A, IL17RE, FAM131C, PHC2, FAM161A, TTC4, CHKA, SCARNA17, RPL37A, VPS37D, PGA5, MPG, WASF2, TSPAN15, EVI5L, SLC25A34, SLC29A2,
NOTO, TNFRSF14, CASTOR1, FGF11, PUM1, SNRPA, LTBP4, RPAP1, SYNCRIP, SETD6, LRRC14, SLC6A4, SLC5A10, SLC34A3, CNOT10, ATP6V1C2, PCDHB13, TMEM203, MEST, RAB3GAP2, SUOX, SMARCC2, KCTD20, HOXA9, DPP8,
CST11, ATXN7L3, SNRNP25, BEND6, TMPRSS9, TTBK1, PHOX2A, MAPK4, TAAR3P, MTPAP, KCNAB3, FBL, CKS1B, WNT16, CCDC159, NPAS4, MAST3, DMAC2L, EXOSC3, ACBD7, UBE2V2, C1QL4, PTH1R, MDK, ASB15,
LRG1, NKAIN4, UNC45B, GCNT2, CHRNA7, SH3TC1, PCDHGC3, PRELID1, CARMIL2, TRIAP1, UPP1, TMOD3, SPMAP2, DCTN4, MPDU1, INO80B, SLC7A6OS, BCL10, HPCA, PHF19, UBE2L6, SNORA15, UBE2Q1, CNOT8, KDM1A,
OSBP2, MIR199B, DLGAP2, TFEB, TM9SF3, OSCP1, MAP3K10, GBX2, DYNC2I2, CLCF1, MC1R, MMACHC, STAT5A, PRIMPOL, ENPP7, RPL23A, PCDHGC5, TRERF1, SMC4, LYZL6, IGFALS, YKT6, CNKSR1, VPS54, CDNF,
DIP2C, CATSPERD, NEFM, DHPS, ISLR2, PM20D1, PER1, EFEMP2, CNEP1R1, CFL1, KCNIP2, HOXC4, MGST2, KBTBD3, POLR3K, EXOC7, SH3PXD2B, LFNG, MIR212, ASB3, CABP1, FOXS1, DCAF12, JAM3, FCRL1,
LBX1, SNORA62, NUDT3, RELA, ACE, WBP1, DHRS11, ATOX1, WDR18, POLR1C, CREB3L3, RBM4B, JAGN1, UBXN2B, TOR3A, TMPO, CALCOCO2, GMEB1, SLC35B4, BTBD9, WRAP53, NCOA5, TNS4, ARHGEF7, SIN3B,
PNPLA3, SPATA2L, UBL3, COLEC12, EFNB3, SBNO2, TFAM, HADHA, MXD3, DAPK3, PTPDC1, SOHLH1, FIBCD1, DMTF1, SCX, PCDHB3, ING1, TUBB4B, MPHOSPH9, STX7, PDLIM7, ARHGEF18, ZSCAN29, PTPRE, WNT5B,
POLD2, GDF6, AFG3L1P, CHD7, MAP1LC3B, FOXR1, TMEM17, HAUS7, RAG1, VWC2, SPOCD1, IFFO2, NT5C3A, DTNB, CTNNBIP1, PPIA, CRTAC1, PTGES3, ALKBH2, BRAP, CGN, NRARP, POU5F1, MASP2, HOXD12,
ADAM9, ITGAD, PCYT2, CDC42EP5, NBN, MTOR, ST6GALNAC1, ZDHHC5, RHBDL1, CDAN1, IFNAR2, MYO1A, HAS2-AS1, DNAAF5, TRAIP, BCL6B, HP1BP3, XBP1, DHX33, MST1R, DMBX1, FBXL15, PIGX, FXN, CENPM,
SUPT5H, PFN3, YIF1B, WDR54, PLEC, CRELD1, PCSK4, STX6, ALG3, BPNT1, PDCD2L, MIR195, PHF12, HOXB9, MYL1, ATP6V1F, RAD18, KCTD11, TELO2, VASN, CALU, ADIPOR1, MLF2, ATP11A, ZSWIM1,
ATP6V1B1, ISCU, MNT, CLDN22, EXOSC4, H2AC20, FUT7, DBNL, SART3, NEURL4, CLSTN3, SACK1A, PKD1, SLC25A38, MAPK8IP2, HCRTR1, MIDN, SPEN, UGT1A1, THOP1, NLRX1, ZFP30, GRHPR, WDR83, FMNL1,
HS3ST2, RASA4, PCDHB17P, ZBTB12, CCT4, CRIPTO, CEP131, BAIAP2L2, GATA6, TBC1D10A, GCM1, ENTPD2, COX19, COL5A3, MEX3A, HOXA10, PPP1R13B, ZFTRAF1, CCNE2, CORO6, EIF1AD, RAB31, CGREF1, UBXN1, SNORD58B,
MGP, RAD51AP2, FBXO42, UBL7, MPRIP, GPR61, AGER, NPDC1, CYP17A1, GNB2, MUC4, LIF, NAPRT, SYT13, EN2, NPRL2, UCK1, ANTKMT, MT1A, VSIG10, ENO2, DUSP15, IGSF6, POLL, TTC19,
CPNE9, TOB2, ANKRD42, FAM20C, PRKCZ, SRCIN1, TJP3, EAF2, FANK1, ARHGAP45, SMTNL1, TAOK3, PRPF4, NIPSNAP1, B4GALT7, ABHD15, WRAP73, FAM171A1, IP6K3, CAMLG, HM13, COMMD5, TCF7L1, SHC1, HOXD11,
EIF4ENIF1, HIP1R, POLD4, DNAJB8, LSM6, ARHGAP17, AP3D1, CENPS, RPUSD1, UPK2, WAC, PIK3AP1, PPP1R16B, STOML2, KMT5A, RUNDC1, SERPINA10, TWF1, BAD, PMVK, RNPEPL1, CCR7, PTPRN, LTBP3, CD300LG,
MAPK1, CFAP52, IP6K1, CHCHD7, AKNAD1, TMEM123, CHRM4, THOC1, ELOVL3, RAB27A, POLR1B, LZTS2, FGR, TBC1D20, TRIM50, SRSF10, RPS19BP1, CTSK, NDUFA6, DDX49, RGS17, INPP5J, ANKRD36, POLR3E, MARS1,
UBXN4, PAX3, TAC1, PPP1CA, AGAP3, AFMID, TRAPPC5, DRAM1, SNORD67, MYO16, JUND, PIK3IP1, CDCA3, CXCL16, RMND1, MEN1, LRSAM1, HTR3B, RBP7, ME3, CDCA5, BRSK1, PIP5K1A, SRSF6, ZBTB49,
ZC3H6, SELENOP, HSPA1B, ECHDC3, PLEKHJ1, PHB1, FLNC, TMEM59L, SDCBP2, ALKBH5, SCP2, RCOR2, MTHFSD, GAS2L1, FAM170B, NAA30, RAB5C, SNAPC2, ZC3H12C, DYNC1I1, MIR132, PAQR6, RREB1, INVS, CBX6,
GRAMD2B, CCM2, GSTT2, AP1B1, RNF166, ZRSR2P1, FAM110B, MCTP1, SPNS1, PSME4, PADI6, ARF4, HMGN2, NEAT1, SMARCD1, TIAM1, KDELR3, OTX1, SPRED2, ARL3, RAB2A, SKAP2, PHACTR4, FBXO48, KIF3A,
NLE1, CALHM1, HOXC12, ASS1, DDX41, NKX1-2, SPRY1, SHKBP1, YDJC, AEBP1, ATF7IP2, H2BP2, TMEM121B, SNORD83B, KISS1, SLC29A1, FCSK, MTMR11, HOXC6, SDC4, SNORD47, RTEL1, GAR1, KLHDC7A, LY6K,
AGPAT1, SERPINE1, MIR367, OSM, FAM110A, UQCR11, MLXIP, NELFCD, AP3M2, IFRD2, TCTA, PLAA, CUL9, PTH, SLC35G2, PNPLA6, DNASE1L2, MYL7, RPA2, LSM12, LSG1, RCC2, FBXO39, FPGS, ADAM33,
AIF1, NHERF1, RIOX2, UBR2, ADAMTS4, HSPA1L, MRAP, MRPL45, GPX6, ARSA, SERTAD1, JRK, TRIM69, SIRT1, FLYWCH1, NAT10, TBX2, F12, SGSH, WNT10B, ZNHIT2, AKAP7, GCC2, RHPN1, TRIP12,
CYP2G1P, GPBP1L1, NME2, RHEBL1, ATG4D, MMP16, TSHZ3, HCN4, RALB, CCDC86, SIX6, ZNHIT3, TNFRSF25, PAN2, CBARP, CACNA2D2, CORO1B, DES, MOGS, SLC4A1, PKDCC, FNDC8, NFE2L1, HOXD9, CD14,
HSPBP1, ASB13, NAT8B, LRRC24, HOXA11, PSAP, CBX8, KLHL40, PAK2, SRM, KMT5B, MECR, MYPN, ACAA2, PEX3, JPH2, ACOX3, FBXO27, MYL6, GP5, SSNA1, SLC39A11, CNKSR3, NLRP5, RTF1,
FBF1, CUL2, IRF5, DDX23, YTHDF1, CNIH2, PIGL, SCGB3A1, LRRC25, USP4, AMIGO2, GMFG, GIT1, DNAAF10, FOXC2, MIOX, UNC93B1, PPIL1, ZBTB24, HOXA3, MIR10B, COX4I1, RUFY1, PAXIP1, ACADS,
ST8SIA2, ZHX2, KMT2B, CARD10, NDST3, LRFN4, FZD8, TPD52L2, TBXA2R, MAPK11, ABI3, CSAD, DISP3, UAP1L1, PTPRZ1, HOXA4, FRAT1, GLOD4, MIR103A2, GUSB, CLASP1, MAML1, MCFD2, GDI2, CFAP44,
ZBTB44, CISH, MAP2K7, MIIP, TMEM64, TLN1, GIGYF1, HEXIM1, SLC39A4, HES5, AZIN2, ENDOG, COMMD3, RAMP3, DYNLT2B, ACSM4, CHD3, MOS, MALL, CHAC1, PRTN3, TMEM132E, NUDT8, COL17A1, DLX5,
BECN1, MET, PURB, PDIA3, EDC4, TUBA1B, DAPL1, ERAL1, SMYD1, TMEM114, MMP28, DRC3, SFTPB, PNPT1, AIFM3, CALB2, VPS35, GNB1L, VAMP4, CCDC88A, DLG4, FKBP2, MTRF1L, UMPS, MRPL21,
PRKACA, LYNX1, TNFRSF13C, HOXA6, CELSR1, MKRN1, VMAC, STRIP2, PDCD6IP, SVOP, UBTD2, NFATC3, CREB3L2, ADCY5, CUL7, ABCA7, CBR3, AGO1, RAE1, RPL41, TMEM106B, RNASEH2C, ADAM28, ATP13A2, PLK3,
DGCR2, MIB1, SYNGR1, SYVN1, GAL3ST1, CD3E, TULP1, MIR324, PEG10, SDC3, PITPNM1, PIP5K1B, GDNF, FBXW10, DTX3, NMNAT2, RYK, MTG2, MAP4K5, HIGD1B, ULK3, TNNC2, EPHB2, CCDC87, ALDOC,
DDIT3, TNP2, SLC38A10, HAX1, GASK1A, PGP, KRCC1, SLA2, CNRIP1, HSD11B2, ATP1A2, HOXB7, FEM1A, GFUS, FOSL1, ADAP1, PARP3, KCTD9, SEC14L4, TK1, SAP30BP, EIF3F, MTMR4, PARD6A, SLC2A8,
ANAPC11, NBAS, LY6G5C, USP21, ZC3H12D, AXIN1, AKAP8, GNAS-AS1, CPT1B, PHF14, ACSF3, SLC27A4, POLR3H, TAF7, GLTP, RAPGEF4, AMN, ALPG, PCDHGB5, VARS1, PPP4R3B, WIPF2, RNFT2, TGS1, RPL18A,
SLC66A1, PCDHGB4, TMEM106A, STAT1, NDUFS2, LYPD5, UGGT1, CDK5, RTBDN, LYN, HDHD2, BCL11B, RRN3, LIMS2, MUSK, MIRLET7B, POLE, BRPF3, DLX6, EYA3, CASKIN2, DAZAP1, CTBP1, TRIP6, DUSP1,
DNAJC27, RESP18, IGSF8, DPH2, GRIN2B, COX5B, TSR1, CSNK2A2, SLC35E2A, SVIL, BMF, TESMIN, TEKT1, HOXB5, MPZL1, GON4L, MAFA, DGKZ, PCMTD1, UPF3A, PHLDA3, ZEB1, RPL32, DNAJC22, ORC6,
ZBTB2, INCA1, CDK2, NCAPD2, SF3A1, ACADVL, HOXD13, BCL11A, AUP1, PPP3R1, CTDSP1, CCDC158, ZFYVE21, TWF2, VSTM2A, MIR382, RINT1, NHERF4, ARMCX2, PLXNB2, SRSF9, ERBB2, MADD, DNMT3A, NRAS,
HSBP1L1, ANKRD13B, SLC71A1, CRYBB3, C1D, CD248, NCKIPSD, SEC14L2, MIOS, XKR8, MIR141, SF3B4, NOB1, SCUBE3, BOP1, KIF3C, KREMEN2, TBX4, RIMS3, CHCHD10, SNORD37, PIP4K2C, NCKAP5L, PNPLA1, GLIS2,
UBE2Z, PRR13, NR4A3, RRP1B, PYM1, CORO2B, CATSPER4, CAND2, EOMES, ITPR3, ATP2A2, NSG2, SLC44A4, MAP3K11, RNF125, BTBD2, TEKT5, KCNK4, NOP16, RPS26, COG8, CTXN1, SMUG1, CSF3, SPINT4,
MST1, FZR1, GGT5, RBPMS2, ACY1, TGFBI, ACTR1A, SBK1, EEFSEC, SNORD7, ZBTB25, AGPAT5, PIGO, AGPAT2, TAFA3, MYO9B, COL4A2, ARF1, UNC13D, RPL13, GUCY2GP, CACNA1H, TWNK, MLX, ECEL1,
NMRK2, MTCH2, CHEK1, CMKLR1, SLC16A13, ARIH2, MRPL11, CLTB, CCDC62, SOX1, OGDH, CAV1, B3GNT2, RNF215, HOXA1, ZDHHC12, EGFR, KLF6, FADS6, ITGA3, CAV2, KLHDC8A, PEDS1, AHNAK, ALOX12,
COL18A1, CABP7, HOXC11, COL1A2, RIN1, ZBTB8B, RAB4A, CLIP2, GOLGA7B, ZMYM6, UBE3B, ACVR1B, CPOX, ALKBH8, CACNB1, KCNE1, SDS, ARCN1, AIFM2, LIN28A, FOXP2, SLC22A3, CUX2, TANC1, GFPT2,
SLC25A39, MAPK15, PRSS50, GDE1, ZBED6, PYGO2, ARHGEF10, CTPS1, CPNE2, RASL10B, SENP3, FASN, ARFGAP1, PCDHGA6, CHKB

Experiment (factor, PMID, method, cell type, species): TET1 21451524 CHIPSEQ MESC MOUSE
